Organism: Rattus norvegicus
Source: Reactome, Enrichment Map gene sets
Note: members projected from human orthologs

Genes (40):
Atf2, Brd1, Brpf1, Brpf3, ENSRNOG00000066901, H2bc1, H2bc12, H2bc18, H2bc27, H3c15, H4c1, Hat1, Hcfc1, Hist1h2bc, Hist1h2bo, Hist1h2bq, Ing4, Ing5, Jade1, Jade2, Jade3, Kansl1, Kansl2, Kansl3, Kat6a,
Kat6b, Kat7, Kat8, Mcrs1, Meaf6, Msl1, Msl2, Msl3, Ncoa1, Ncoa2, Ogt, Pax3, Phf20, Rbbp7, Wdr5

Pathway: HATs acetylate histones
Identifier: R-RNO-3214847.1
